Organism: Homo sapiens
Source: Enrichr library Pfam Domains 2019
Set type: genes whose proteins contain a domain or belong to a family
Resource: https://pfam.xfam.org/

Genes (18):
CD177, CD59, GPIHBP1, LY6D, LY6E, LY6H, LY6L, LYPD3, LYPD4, LYPD5, LYPD8, PINLYP, PLAUR, PSCA, SLURP1, SLURP2, SPACA4, TEX101

Gene set: UPAR LY6
